Organism: Caenorhabditis elegans
Source: WormBase anatomy annotations

Genes expressed here (2):
- hlh-2 (Helix-loop-helix protein hlh-2): WBPaper00024330
- lin-12 (lin-12/Notch intracellular domain): WBPaper00002277

Structure: Z1.pp
post-embryonic cell of pedigree Z1.pp
Identifier: WBbt:0007627
Parent terms: is a post-embryonic cell
